Organism: Drosophila melanogaster
Source: FlyBase phenotype annotations (phenotypic class, or the anatomical structure affected)

Genes whose perturbation gives this phenotype (67):
- aux (auxilin): aux<R927G> PMID:40178224
- babo (baboon): babo<9> (somatic clone) PMID:16437159; babo<4> PMID:15659487
- cas (castor): cas<290> (cell non-autonomous, somatic clone) PMID:11335107; cas<290> (somatic clone) PMID:11335107
- Cdk5alpha (Cdk5 activator-like protein): Cdk5α<+t5.5> PMID:29469033
- chic (chickadee): chic<05205a> (somatic clone) PMID:15572110
- chico (chico): chico<1> PMID:22342328
- CkIIbeta (Casein kinase II beta subunit): CkIIβ<mbuP1> PMID:12406573
- dac (dachshund): dac<P> PMID:10821764
- Dhc64C (Dynein heavy chain 64C): Dhc64C<4-19> (somatic clone) PMID:11056531
- drl (derailed): drl<R343> PMID:9767102; drl<PGAL8> PMID:9858681; drl<P3.765> PMID:9858681; 3 more
- drpr (draper): drpr<Δ5> PMID:16772168
- Dscam1 (Down syndrome cell adhesion molecule 1): Dscam1<unspecified> PMID:17851526; Dscam1<ΔL> PMID:31242415
- ebo (ellipsoid body open): ebo<1041> PMID:8790424
- ena (enabled): ena<210> (somatic clone) PMID:15572110; ena<23> (somatic clone) PMID:15572110
- enok (enoki mushroom): enok<2> (somatic clone) PMID:11231125; enok<1> (somatic clone) PMID:11231125
- ey (eyeless): ey<R> PMID:10903173; ey<unspecified> PMID:10681433; ey<OK107-4> PMID:19666017; 7 more
- Fmr1 (Fragile X messenger ribonucleoprotein 1): Fmr1<3> PMID:22993428; Fmr1<EP3517> PMID:15215302; Fmr1<Δ113M> PMID:15215302; 4 more
- fuss (fussel): fuss<Df(4)CORL> PMID:22874913
- Git (G protein-coupled receptor kinase interacting ArfGAP): Git<ex21C> PMID:25792865
- hrn: hrn<1> (somatic clone) PMID:12571111
- Lis-1 (Lissencephaly-1): Lis-1<G10.14> (somatic clone) PMID:11056531
- lola (longitudinals lacking): lola<e76> (somatic clone) PMID:17634136
- mats (mob as tumor suppressor): mats<unspecified> (somatic clone) PMID:18267091
- mbd: mbd<1> PMID:8790424; mbd<1> PMID:6799834
- mbm: mbm<N337>; mbm<N337> PMID:8790424; mbm<k31911>; 2 more
- mbt (mushroom bodies tiny): mbt<P2> PMID:9811608; mbt<P1> PMID:9811608
- Mcm3 (Minichromosome maintenance 3): Mcm3<smu> PMID:27283469; Mcm3<smu> PMID:10623902
- MCPH1 (Microcephalin): MCPH1<Z1861> (male) PMID:17895362; MCPH1<Exc21> (male) PMID:17895362
- Mtl (Mig-2-like): Mtl<Δ> PMID:11919635
- mud: mud<4> PMID:10884435; mud<4> PMID:10623902; mud<4> PMID:19145515; 4 more
- N (Notch): N<int.hs> (heat sensitive) PMID:10903173
- Nedd8 (Nedd8 ubiquitin like modifier): Nedd8<AN015> PMID:15843622
- Nipped-B (Nipped-B): Nipped-B<292.1> (male) PMID:26544867; Nipped-B<407> (male) PMID:26544867
- Nrg (Neuroglian): Nrg<892> PMID:8478679; Nrg<849> PMID:8790424; Nrg<892> PMID:8790424; 2 more
- Orc3 (Origin recognition complex subunit 3): Orc3<P1> PMID:10402192
- Pen (Pendulin): Pen<D14> PMID:31965871; Pen<mbmB> PMID:8790424
- per (period): per<01> PMID:34599173
- Pgam5 (Phosphoglycerate mutase 5): Pgam5<1> PMID:22347370
- PRL-1 (PRL-1 phosphatase): PRL-1<2> PMID:31048465
- Rac1 (Rac1): Rac1<J10> PMID:11919635; Rac1<J11> PMID:11919635; Rac1<J11> (somatic clone) PMID:11919635; 1 more
- Remo (Remoulade): Remo<1A3> PMID:38049063
- retn (retained): retn<RO44> PMID:15576402
- rg (rugose): rg<γ5> PMID:23100440; rg<FDD> PMID:23100440
- Rho1 (Rho1): Rho1<72O> (somatic clone) PMID:11672527
- RhoGAP71E (Rho GTPase activating protein at 71E): RhoGAP71E<unspecified> (somatic clone) PMID:11672527
- robl (roadblock): robl<Z> (somatic clone) PMID:12571111; robl<MB> (somatic clone) PMID:12571111
- Rpn6 (Regulatory particle non-ATPase 6): Rpn6<k00103> (somatic clone) PMID:12818174
- Rpn8 (Regulatory particle non-ATPase 8): Rpn8<k08003> (somatic clone) PMID:12818174
- rut (rutabaga): Adcy1<rut-2080> PMID:39333212
- sle (slender lobes): sle<057> PMID:15848394
- sli (slit): sli<k04807b> PMID:27780041
- SMC1 (Structural maintenance of chromosomes 1): SMC1<LL01162> (somatic clone) PMID:18267091; SMC1<exc46> (somatic clone) PMID:18267091
- spt4 (spt4): spt4<Δ> (somatic clone) PMID:39445331
- Spt5 (Spt5): Spt5<Δ> (somatic clone) PMID:39445331
- sqh (spaghetti squash): sqh<AX3> (somatic clone) PMID:11672527
- Src64B (Src oncogene at 64B): Src64B<PI> PMID:14608664
- ssh (slingshot): ssh<1-63> (somatic clone) PMID:15572110; ssh<1-11> (somatic clone) PMID:15572110
- stan (starry night): stan<MB> (somatic clone) PMID:12571111
- Synj (Synaptojanin): Synj<R258Q> PMID:40178224
- Ten-a (Tenascin accessory): Ten-a<cbd-KS96> PMID:4020527
- Top2 (Topoisomerase 2): Top2<unspecified> (somatic clone) PMID:18267091
- toy (twin of eyeless): toy<hdl> PMID:19901536
- trio (trio): trio<LL00125> (somatic clone) PMID:18267091; trio<E4.1> (somatic clone) PMID:10798397
- tsr (twinstar): tsr<LL02200> (somatic clone) PMID:18267091; tsr<N96A> (somatic clone) PMID:15572110; tsr<LL01333> (somatic clone) PMID:18267091; 1 more
- twf (twinfilin): twf<110> PMID:20410372; twf<102> PMID:20410372; twf<EP3701> PMID:20410372
- Uba1 (Ubiquitin activating enzyme 1): Uba1<LL03617> (somatic clone) PMID:18267091
- usp (ultraspiracle): usp<3> PMID:15659487

Further genes annotated to more specific terms (59):
- ecd (ecdysoneless)
- DAAM (Dishevelled Associated Activator of Morphogenesis)
- drosha (drosha)
- Ptpmeg (Protein tyrosine phosphatase Meg)
- Nos (Nitric oxide synthase)
- Cdc42 (Cell division cycle 42)
- cib (ciboulot)
- ab (abrupt)
- Eip75B (Ecdysone-induced protein 75B)
- CG13377 (uncharacterized protein)
- eas (easily shocked)
- Graf (GTPase regulator associated with FAK)
- Ephrin (ephrin)
- bwa (brain washing)
- Hrb27C (Heterogeneous nuclear ribonucleoprotein at 27C)
- Prosap (prosap)
- FoxP (Forkhead box P)
- EcR (Ecdysone receptor)
- Wnt5 (Wnt oncogene analog 5)
- mys (myospheroid)
- Hr51 (Hormone receptor 51)
- inc (insomniac)
- plum (plum)
- amn (amnesiac)
- Mgat1 (Mannosyl (alpha-1,3-)-glycoprotein beta-1,2-N-acetylglucosaminyltransferase)
- sick (sickie)
- robo3 (roundabout 3)
- neur (neuralized)
- Sema5c (Semaphorin 5c)
- fmb (fused mushroom bodies)
- Fas2 (Fasciclin 2)
- bun (bunched)
- Ube3a (Ubiquitin protein ligase E3A)
- tum (tumbleweed)
- mbmC
- 14-3-3zeta (14-3-3zeta)
- tap (target of Poxn)
- shot (short stop)
- CG32572 (uncharacterized protein)
- Nab2 (Nuclear polyadenosine RNA-binding 2)
- fdl (fused lobes)
- Tao (Tao)
- sgl (sugarless)
- qvr (quiver)
- mbr (mushroom bodies reduced)
- Vap33 (VAMP-associated protein 33kDa)
- dsh (dishevelled)
- CG3638 (uncharacterized protein)
- kis (kismet)
- Cyfip (Cytoplasmic FMR1 interacting protein)
- Act5C (Actin 5C)
- fne (found in neurons)
- ap (apterous)
- Lar (Leukocyte-antigen-related-like)
- dati (datilografo)
- PsGEF (Protostome-specific GEF)
- Eph (Eph receptor tyrosine kinase)
- cxb (calyx bulging)
- futsch (futsch)

Phenotype: adult mushroom body
Bilaterally paired neuropil structure situated postero-dorsally in the protocerebrum that functions in olfactory associative learning and memory. The mushroom body is divided into: the calyx, which is closest to the cell body rind and receives sensory interneuron afferents; the pedunculus, which is a thick axon bundle extending from the calyx to the base of the lobes; and the mushroom body lobe system, which consists of a vertical branch composed of two intertwined lobes (alpha and alpha') and a medial branch consisting of three parallel lobes (beta, beta' and gamma) (Crittenden et al., 1998; Ito et al., 2014).
Identifier: FBbt:00003684
Synonyms: MB
Parent terms: is a mushroom body; part of adult cerebrum; part of adult protocerebrum
Child terms with annotated genes: calyx of adult mushroom body (23); lobe system of adult mushroom body (84)
